microRNA set: Carcinoma tounge
Species: Homo sapiens
Database: miEAA, MNDR precursor

microRNAs (1):
- hsa-mir-140
